Cancer cell, Esophagus, Esophageal adenocarcinoma
Homo sapiens, CellMarker 2.0

Cell Ontology: CL:0001064
Papers: Metabolic tumor constitution is superior to tumor regression grading for evaluating response to neoadjuvant therapy of esophageal adenocarcinoma patients. The Journal of pathology 2021 (PMID 34719782)
Tissue: Esophagus
Condition: Esophageal adenocarcinoma

Marker genes (1):
- pan-cytokeratin: experiment (PMID 34719782)
